# positive regulation of inositol trisphosphate biosynthetic process

Organism: Gallus gallus
Source: Gene Ontology annotations
Aspect: biological process
Evidence codes: IEA electronic annotation

Any process that activates or increases the frequency, rate or extent of the chemical reactions and pathways resulting in the formation of inositol trisphosphate.

Genes annotated directly (3):
- GPER1 (G protein-coupled estrogen receptor 1): involved in, IEA
- LHCGR (luteinizing hormone/choriogonadotropin receptor): involved in, IEA
- P2RY6 (pyrimidinergic receptor P2Y6): involved in, IEA

Identifier: GO:0032962
Synonyms: positive regulation of inositol trisphosphate anabolism; positive regulation of inositol trisphosphate biosynthesis; positive regulation of inositol trisphosphate formation; positive regulation of inositol trisphosphate synthesis; positive regulation of IP3 biosynthesis; positive regulation of IP3 biosynthetic process
Parent terms: is a regulation of inositol trisphosphate biosynthetic process; is a positive regulation of inositol phosphate biosynthetic process
Regulates: positively regulates inositol trisphosphate biosynthetic process
